Organism: Danio rerio
Source: ZFIN single-gene phenotypes, by affected structure or process
Aspect: biological process

Genes whose perturbation gives this phenotype (13):
- utp3 (UTP3 small subunit processome component): (process quality) utp3<zju8/zju8> ZDB-PUB-190219-8
- mphosph10 (M-phase phosphoprotein 10 (U3 small nucleolar ribonucleoprotein)): (process quality) mphosph10<zju10/zju10> ZDB-PUB-190219-8
- rcl1 (RNA terminal phosphate cyclase-like 1): (disrupted) rcl1<zju1/zju1> (AB) ZDB-PUB-210522-5; (decreased process quality) rcl1<hi2452Tg/hi2452Tg> (AB) ZDB-PUB-210522-5; (disrupted) rcl1<hi2452Tg/hi2452Tg> (AB) ZDB-PUB-210522-5
- nop10 (NOP10 ribonucleoprotein homolog (yeast)): (disrupted) nop10<hi2578Tg/hi2578Tg> ZDB-PUB-110920-38
- wdr43 (WD repeat domain 43): (decreased process quality) wdr43<tft001/tft001> ZDB-PUB-140410-25
- fbl: (process quality) fbl<hi2581Tg/hi2581Tg> ZDB-PUB-180227-2
- nol9 (nucleolar protein 9): (disrupted) nol9<sa1022/sa1022> ZDB-PUB-151202-3
- gnl3l (G protein nucleolar 3 like): (disrupted) gnl3l<hi1437Tg/hi1437Tg> ZDB-PUB-131218-11
- nucleolin (nucleolin multifunctional protein): (decreased process quality) WT + MO1-ncl ZDB-PUB-131029-21
- dkc1 (dyskerin pseudouridine synthase 1): (decreased process quality) WT + MO1-dkc1 ZDB-PUB-120203-6
- esf1: (disrupted) esf1<ouc3/ouc3> (TU) ZDB-PUB-180804-5
- bms1 (BMS1 ribosome biogenesis factor): (disrupted) WT + MO1-bms1 ZDB-PUB-121010-24
- wdr36 (WD repeat domain 36): (disrupted) wdr36<hi3630aTg/hi3630aTg> ZDB-PUB-080515-6

Further genes annotated to more specific terms (4):
gnl2, gnl3, snord13, utp25

Phenotype: rRNA processing
Any process involved in the conversion of a primary ribosomal RNA (rRNA) transcript into one or more mature rRNA molecules.
Identifier: GO:0006364
Parent terms: is a RNA processing; is a rRNA metabolic process; part of ribosome biogenesis
Child terms with annotated genes: rRNA modification (2); maturation of 5.8S rRNA (3); maturation of LSU-rRNA (2); endonucleolytic cleavage of tricistronic rRNA transcript (SSU-rRNA, 5.8S rRNA, LSU-rRNA) (2); maturation of SSU-rRNA (2); rRNA 3'-end processing (1)
